grb2
Homo sapiens, Harmonizome dataset GeneRIF Biological Term Annotations

growth factor receptor-bound protein 2. The protein encoded by this gene binds the epidermal growth factor receptor and contains one SH2 domain and two SH3 domains. Its two SH3 domains direct complex formation with proline-rich regions of other proteins, and its SH2 domain binds tyrosine phosphorylated sequences. This gene is similar to the Sem5 gene of C.elegans, which is involved in the signal transduction pathway. Two alternatively spliced transcript variants encoding different isoforms have been found for this gene. [provided by RefSeq, Jul 2008] (NCBI Entrez Gene Database, 2885)

Set type: biological term
Association: gene-biological term associations from literature-supported statements describing functions of genes
Measurement: association by literature curation

Genes (84):
- ABL1 (ABL proto-oncogene 1, non-receptor tyrosine kinase)
- ADAM12 (ADAM metallopeptidase domain 12)
- ADAM15 (ADAM metallopeptidase domain 15)
- AKT1 (AKT serine/threonine kinase 1)
- ALK (ALK receptor tyrosine kinase)
- APP (amyloid beta precursor protein)
- ARF1 (ARF GTPase 1)
- ARF6 (ARF GTPase 6)
- ASAP3 (ArfGAP with SH3 domain, ankyrin repeat and PH domain 3)
- BCR (BCR activator of RhoGEF and GTPase)
- CASP10 (caspase 10)
- CAT (catalase)
- CBL (Cbl proto-oncogene)
- CD19 (CD19 molecule)
- CD28 (CD28 molecule)
- CRKL (CRK like proto-oncogene, adaptor protein)
- CSH1 (chorionic somatomammotropin hormone 1)
- CSK (C-terminal Src kinase)
- CTNNB1 (catenin beta 1)
- DOK1 (docking protein 1)
- DOK3 (docking protein 3)
- EGFR (epidermal growth factor receptor)
- EPHA2 (EPH receptor A2)
- ERBB3 (erb-b2 receptor tyrosine kinase 3)
- ERBB4 (erb-b2 receptor tyrosine kinase 4)
- FASLG (Fas ligand)
- FGFR2 (fibroblast growth factor receptor 2)
- GAB1 (GRB2 associated binding protein 1)
- GAB2 (GRB2 associated binding protein 2)
- GRAP (GRB2 related adaptor protein)
- GRAP2 (GRB2 related adaptor protein 2)
- GRB2 (growth factor receptor bound protein 2)
- GRB7 (growth factor receptor bound protein 7)
- HGF (hepatocyte growth factor)
- IGF1 (insulin like growth factor 1)
- INSR (insulin receptor)
- ITGB1 (integrin subunit beta 1)
- KIRREL1 (kirre like nephrin family adhesion molecule 1)
- KIT (KIT proto-oncogene, receptor tyrosine kinase)
- KRAS (KRas proto-oncogene, GTPase)
- LAT (linker for activation of T cells)
- LAT2 (linker for activation of T cells family member 2)
- LCK (LCK proto-oncogene, Src family tyrosine kinase)
- LEP (leptin)
- LY6G6F (lymphocyte antigen 6 family member G6F)
- LY9 (lymphocyte antigen 9)
- MADD (MAP kinase activating death domain)
- MAP3K1 (mitogen-activated protein kinase kinase kinase 1)
- MAP3K2 (mitogen-activated protein kinase kinase kinase 2)
- MAPK1 (mitogen-activated protein kinase 1)
- MED28 (mediator complex subunit 28)
- MET (MET proto-oncogene, receptor tyrosine kinase)
- MIR376C (microRNA 376c)
- MST1R (macrophage stimulating 1 receptor)
- MUC1 (mucin 1, cell surface associated)
- MYC (MYC proto-oncogene, bHLH transcription factor)
- NCK1 (NCK adaptor protein 1)
- NEU3 (neuraminidase 3)
- NFAM1 (NFAT activating protein with ITAM motif 1)
- NPHS1 (NPHS1 adhesion molecule, nephrin)
- NPM1 (nucleophosmin 1)
- PAK1 (p21 (RAC1) activated kinase 1)
- PIK3CG (phosphatidylinositol-4,5-bisphosphate 3-kinase catalytic subunit gamma)
- PIK3R2 (phosphoinositide-3-kinase regulatory subunit 2)
- PLCG1 (phospholipase C gamma 1)
- PLD2 (phospholipase D2)
- PNRC1 (proline rich nuclear receptor coactivator 1)
- PRKAB1 (protein kinase AMP-activated non-catalytic subunit beta 1)
- PTK2 (protein tyrosine kinase 2)
- PTPN11 (protein tyrosine phosphatase non-receptor type 11)
- PTPN22 (protein tyrosine phosphatase non-receptor type 22)
- PTPN23 (protein tyrosine phosphatase non-receptor type 23)
- PXN (paxillin)
- SHC1 (SHC adaptor protein 1)
- SOS1 (SOS Ras/Rac guanine nucleotide exchange factor 1)
- SOS2 (SOS Ras/Rho guanine nucleotide exchange factor 2)
- SPRY2 (sprouty RTK signaling antagonist 2)
- SRC (SRC proto-oncogene, non-receptor tyrosine kinase)
- STAMBPL1 (STAM binding protein like 1)
- THEMIS (thymocyte selection associated)
- TNF (tumor necrosis factor)
- UVRAG (UV radiation resistance associated)
- VAV1 (vav guanine nucleotide exchange factor 1)
- WNT1 (Wnt family member 1)
